Endometrial Carcinoma
Homo sapiens, DisGeNET, curated associations

UMLS: C0476089
Class: Neoplastic Process

Associated genes (72):
- MSH6 (mutS homolog 6): score 0.80; CGI, CTD, GENOMICS_ENGLAND, UNIPROT; 4 papers
- PTEN (phosphatase and tensin homolog): score 0.80; CGI, CTD, GENOMICS_ENGLAND, UNIPROT; 5 papers
- CDH1 (cadherin 1): score 0.70; CTD, GENOMICS_ENGLAND; 1 papers
- FGFR2 (fibroblast growth factor receptor 2): score 0.70; CGI, CTD; 1 papers
- MLH1 (mutL homolog 1): score 0.70; CGI, GENOMICS_ENGLAND; 0 papers
- MSH2 (mutS homolog 2): score 0.70; CGI, GENOMICS_ENGLAND; 0 papers
- PMS2 (PMS1 homolog 2, mismatch repair system component): score 0.70; CGI, GENOMICS_ENGLAND; 0 papers
- POLD1 (DNA polymerase delta 1, catalytic subunit): score 0.69; CTD, GENOMICS_ENGLAND; 1 papers
- ESR1 (estrogen receptor 1): score 0.60; CGI, CTD; 1 papers
- SPOP (speckle type BTB/POZ protein): score 0.57; CGI, CTD; 1 papers
- FBXW7 (F-box and WD repeat domain containing 7): score 0.57; CGI, CTD; 1 papers
- POLE (DNA polymerase epsilon, catalytic subunit): score 0.50; CGI; 0 papers
- MSH3 (mutS homolog 3): score 0.44; CTD; 0 papers
- MLH3 (mutL homolog 3): score 0.41; CTD; 0 papers
- CCND1 (cyclin D1): score 0.40; CTD; 1 papers
- CTNNB1 (catenin beta 1): score 0.40; CGI; 0 papers
- EGFR (epidermal growth factor receptor): score 0.40; CGI; 0 papers
- ESR2 (estrogen receptor 2): score 0.40; CTD; 1 papers
- PGR (progesterone receptor): score 0.40; CTD; 1 papers
- VEGFA (vascular endothelial growth factor A): score 0.40; CTD; 1 papers
- ARID1A (AT-rich interaction domain 1A): score 0.40; CTD; 1 papers
- EZH2 (enhancer of zeste 2 polycomb repressive complex 2 subunit): score 0.39; CTD; 1 papers
- MIR200C (microRNA 200c): score 0.39; CTD; 1 papers
- ZEB1 (zinc finger E-box binding homeobox 1): score 0.38; CTD; 1 papers
- IGF1R (insulin like growth factor 1 receptor): score 0.37; CTD; 1 papers
- NFE2L2 (NFE2 like bZIP transcription factor 2): score 0.36; CTD; 1 papers
- HOXA10 (homeobox A10): score 0.35; CTD; 1 papers
- HSD17B2 (hydroxysteroid 17-beta dehydrogenase 2): score 0.35; CTD; 1 papers
- CXCL8 (C-X-C motif chemokine ligand 8): score 0.35; CTD; 1 papers
- CCL2 (C-C motif chemokine ligand 2): score 0.35; CTD; 1 papers
- STAR (steroidogenic acute regulatory protein): score 0.34; CTD; 1 papers
- CHD4 (chromodomain helicase DNA binding protein 4): score 0.33; CTD; 1 papers
- CYP11A1 (cytochrome P450 family 11 subfamily A member 1): score 0.33; CTD; 1 papers
- MTHFR (methylenetetrahydrofolate reductase): score 0.33; CTD; 1 papers
- MYC (MYC proto-oncogene, bHLH transcription factor): score 0.33; CTD; 1 papers
- CHFR (checkpoint with forkhead and ring finger domains): score 0.33; CTD; 1 papers
- AKR1B10 (aldo-keto reductase family 1 member B10): score 0.33; CTD; 1 papers
- BIRC5 (baculoviral IAP repeat containing 5): score 0.32; CTD; 1 papers
- DCN (decorin): score 0.32; CTD; 1 papers
- AKR1C1 (aldo-keto reductase family 1 member C1): score 0.32; CTD; 1 papers
- PIK3R2 (phosphoinositide-3-kinase regulatory subunit 2): score 0.32; CGI; 0 papers
- SEMA3F (semaphorin 3F): score 0.32; CTD; 1 papers
- SIX1 (SIX homeobox 1): score 0.32; CTD; 1 papers
- SRD5A2 (steroid 5 alpha-reductase 2): score 0.32; CTD; 1 papers
- RNF43 (ring finger protein 43): score 0.32; CTD; 1 papers
- AKR1B1 (aldo-keto reductase family 1 member B): score 0.31; CTD; 1 papers
- ATR (ATR checkpoint kinase): score 0.31; CGI; 0 papers
- EP300 (EP300 lysine acetyltransferase): score 0.31; CTD; 1 papers
- MAX (MYC associated transcriptional regulator X): score 0.31; CGI; 0 papers
- PAWR (pro-apoptotic WT1 regulator): score 0.31; CTD; 1 papers
- PMS1 (PMS1 homolog 1, mismatch repair system component): score 0.31; CGI; 0 papers
- SULT2B1 (sulfotransferase family 2B member 1): score 0.31; CTD; 1 papers
- SEMA3B (semaphorin 3B): score 0.31; CTD; 1 papers
- NRIP1 (nuclear receptor interacting protein 1): score 0.31; CTD; 1 papers
- AXIN1 (axin 1): score 0.31; CGI; 0 papers
- AKR1C3 (aldo-keto reductase family 1 member C3): score 0.31; CTD; 1 papers
- TNFSF10 (TNF superfamily member 10): score 0.31; CTD; 1 papers
- SUZ12 (SUZ12 polycomb repressive complex 2 subunit): score 0.31; CTD; 1 papers
- PLXNA3 (plexin A3): score 0.31; CTD; 1 papers
- JAZF1 (JAZF zinc finger 1): score 0.31; CTD; 1 papers
- RNF144B (ring finger protein 144B): score 0.31; CTD; 1 papers
- CDKN1C (cyclin dependent kinase inhibitor 1C): score 0.30; CTD; 1 papers
- CUX1 (cut like homeobox 1): score 0.30; CGI; 0 papers
- FH (fumarate hydratase): score 0.30; GENOMICS_ENGLAND; 0 papers
- HOXA11 (homeobox A11): score 0.30; CTD; 1 papers
- LASP1 (LIM and SH3 protein 1): score 0.30; CTD; 1 papers
- MAP3K4 (mitogen-activated protein kinase kinase kinase 4): score 0.30; CTD; 1 papers
- RAD21 (RAD21 cohesin complex component): score 0.30; CGI; 0 papers
- SOCS3 (suppressor of cytokine signaling 3): score 0.30; CTD; 1 papers
- ABCC9 (ATP binding cassette subfamily C member 9): score 0.30; CTD; 1 papers
- SRSF10 (serine and arginine rich splicing factor 10): score 0.30; CTD; 1 papers
- TSPYL2 (TSPY like 2): score 0.30; CTD; 1 papers
